Organism: Saccharomyces cerevisiae S288C
Source: Saccharomyces Genome Database phenotype annotations

Genes whose perturbation gives this phenotype (97):
- VPS30 (beclin 1): null, homozygous diploid, competitive growth, cadmium dichloride (202.03μM), sensitive relative to wt with a log2FoldChange <-1 PMID:36791950
- MZM1 (Mzm1p): null, homozygous diploid, competitive growth, cadmium dichloride (202.03μM), sensitive relative to wt with a log2FoldChange <-1 PMID:36791950
- MSN5 (karyopherin MSN5): null, homozygous diploid, competitive growth, cadmium dichloride (606.1μM), sensitive relative to wt with a log2FoldChange <-1 PMID:36791950
- VPS60 (Vps60p): null, homozygous diploid, competitive growth, cadmium dichloride (202.03μM), sensitive relative to wt with a log2FoldChange <-1 PMID:36791950
- YIL100W: null, homozygous diploid, competitive growth, cadmium dichloride (606.1μM), sensitive relative to wt with a log2FoldChange <-1 PMID:36791950
- SSN2 (Ssn2p): null, homozygous diploid, competitive growth, cadmium dichloride (67.34μM), sensitive relative to wt with a log2FoldChange <-1 PMID:36791950
- FIS1 (Fis1p): null, homozygous diploid, competitive growth, cadmium dichloride (22.45μM), sensitive relative to wt with a log2FoldChange <-1 PMID:36791950
- PTP1 (tyrosine protein phosphatase PTP1): null, homozygous diploid, competitive growth, cadmium dichloride (67.34μM), sensitive relative to wt with a log2FoldChange <-1 PMID:36791950
- MRPL33 (mitochondrial 54S ribosomal protein uL30m MRPL33): null, homozygous diploid, competitive growth, cadmium dichloride (606.1μM), sensitive relative to wt with a log2FoldChange <-1 PMID:36791950
- TRS85 (Trs85p): null, homozygous diploid, competitive growth, cadmium dichloride (606.1μM), sensitive relative to wt with a log2FoldChange <-1 PMID:36791950
- WHI2 (Whi2p): null, homozygous diploid, competitive growth, cadmium dichloride (67.34μM), sensitive relative to wt with a log2FoldChange <-1 PMID:36791950
- CHO2 (phosphatidylethanolamine N-methyltransferase): null, homozygous diploid, competitive growth, cadmium dichloride (606.1μM), sensitive relative to wt with a log2FoldChange <-1 PMID:36791950
- CBP3 (Cbp3p): null, homozygous diploid, competitive growth, cadmium dichloride (606.1μM), sensitive relative to wt with a log2FoldChange <-1 PMID:36791950
- YDR455C: null, homozygous diploid, competitive growth, cadmium dichloride (22.45μM), sensitive relative to wt with a log2FoldChange <-1 PMID:36791950
- RGI2 (Rgi2p): null, homozygous diploid, competitive growth, cadmium dichloride (202.03μM), sensitive relative to wt with a log2FoldChange <-1 PMID:36791950
- OPI8 (Dubious open reading frame; unlikely to encode a functional protein, based on available experimental and comparative sequence data; partially overlaps verified gene DID2/YKR035W-A): null, homozygous diploid, competitive growth, cadmium dichloride (67.34μM), sensitive relative to wt with a log2FoldChange <-1 PMID:36791950
- SAC7 (GTPase-activating protein SAC7): null, homozygous diploid, competitive growth, cadmium dichloride (606.1μM), sensitive relative to wt with a log2FoldChange <-1 PMID:36791950
- RPN12 (proteasome regulatory particle lid subunit RPN12): conditional, classical genetics PMID:8816993
- SOL3 (6-phosphogluconolactonase SOL3): null, homozygous diploid, competitive growth, cadmium dichloride (606.1μM), sensitive relative to wt with a log2FoldChange <-1 PMID:36791950
- YDL023C: null, homozygous diploid, competitive growth, cadmium dichloride (22.45μM), sensitive relative to wt with a log2FoldChange <-1 PMID:36791950
- YPK9 (putative acid anhydride hydrolase): null, classical genetics PMID:19345671
- DID4 (ESCRT-III subunit protein DID4): null, homozygous diploid, competitive growth, cadmium dichloride (67.34μM), sensitive relative to wt with a log2FoldChange <-1 PMID:36791950
- RIP1 (ubiquinol--cytochrome-c reductase catalytic subunit RIP1): null, homozygous diploid, cadmium dichloride (1-100μM), very sensitive relative to wt with an IC50 at 24 hours of 2.23 μM, 112.6-fold smaller than pooled st PMID:36791950
- BSD2 (Bsd2p): null, classical genetics PMID:7935419; reduction of function, classical genetics PMID:17429078
- DCR2 (phosphoprotein phosphatase): null, homozygous diploid, competitive growth, cadmium dichloride (606.1μM), sensitive relative to wt with a log2FoldChange <-1 PMID:36791950
- YPT7 (Rab family GTPase YPT7): null, homozygous diploid, competitive growth, cadmium dichloride (202.03μM), sensitive relative to wt with a log2FoldChange <-1 PMID:36791950
- YDR003W-A (uncharacterized protein): null, homozygous diploid, competitive growth, cadmium dichloride (202.03μM), sensitive relative to wt with a log2FoldChange <-1 PMID:36791950
- UBI4 (ubiquitin): null, homozygous diploid, competitive growth, cadmium dichloride (606.1μM), sensitive relative to wt with a log2FoldChange <-1 PMID:36791950
- GTO3 (omega-class glutathione transferase): null, homozygous diploid, competitive growth, cadmium dichloride (606.1μM), sensitive relative to wt with a log2FoldChange <-1 PMID:36791950
- YJL007C (uncharacterized protein): null, homozygous diploid, competitive growth, cadmium dichloride (606.1μM), sensitive relative to wt with a log2FoldChange <-1 PMID:36791950
- PMP1 (proteolipid ATPase): null, homozygous diploid, competitive growth, cadmium dichloride (606.1μM), sensitive relative to wt with a log2FoldChange <-1 PMID:36791950
- SSE2 (adenyl-nucleotide exchange factor SSE2): null, homozygous diploid, competitive growth, cadmium dichloride (606.1μM), sensitive relative to wt with a log2FoldChange <-1 PMID:36791950
- RMD1 (Rmd1p): null, homozygous diploid, competitive growth, cadmium dichloride (606.1μM), sensitive relative to wt with a log2FoldChange <-1 PMID:36791950
- YCF1 (ATP-binding cassette glutathione S-conjugate transporter YCF1): null, homozygous diploid, competitive growth, cadmium dichloride (202.03μM), sensitive relative to wt with a log2FoldChange <-1 PMID:36791950
- GPP1 (glycerol-1-phosphatase GPP1): null, homozygous diploid, competitive growth, cadmium dichloride (22.45μM), sensitive relative to wt with a log2FoldChange <-1 PMID:36791950
- PIN4 (Pin4p): null, homozygous diploid, competitive growth, cadmium dichloride (606.1μM), sensitive relative to wt with a log2FoldChange <-1 PMID:36791950
- COX11 (Cox11p): null, homozygous diploid, competitive growth, cadmium dichloride (202.03μM), sensitive relative to wt with a log2FoldChange <-1 PMID:36791950
- RCI37 (Rci37p): null, homozygous diploid, competitive growth, cadmium dichloride (22.45μM), sensitive relative to wt with a log2FoldChange <-1 PMID:36791950
- FTR1 (high-affinity iron permease FTR1): null, homozygous diploid, competitive growth, cadmium dichloride (22.45μM), sensitive relative to wt with a log2FoldChange <-1 PMID:36791950
- MET8 (bifunctional precorrin-2 dehydrogenase/sirohydrochlorin ferrochelatase MET8): null, homozygous diploid, competitive growth, cadmium dichloride (606.1μM), sensitive relative to wt with a log2FoldChange <-1 PMID:36791950
- HUT1 (UDP-galactose transporter HUT1): null, homozygous diploid, competitive growth, cadmium dichloride (606.1μM), sensitive relative to wt with a log2FoldChange <-1 PMID:36791950
- VPS73 (putative sugar transporter): null, homozygous diploid, competitive growth, cadmium dichloride (606.1μM), sensitive relative to wt with a log2FoldChange <-1 PMID:36791950
- TPS2 (trehalose-phosphatase TPS2): null, homozygous diploid, competitive growth, cadmium dichloride (606.1μM), sensitive relative to wt with a log2FoldChange <-1 PMID:36791950
- VAM6 (Vam6p): null, homozygous diploid, competitive growth, cadmium dichloride (67.34μM), sensitive relative to wt with a log2FoldChange <-1 PMID:36791950
- UBP6 (ubiquitin-specific protease UBP6): null, homozygous diploid, competitive growth, cadmium dichloride (67.34μM), sensitive relative to wt with a log2FoldChange <-1 PMID:36791950
- MOH1 (Moh1p): null, homozygous diploid, competitive growth, cadmium dichloride (606.1μM), sensitive relative to wt with a log2FoldChange <-1 PMID:36791950
- VPS27 (ESCRT-0 subunit protein VPS27): null, homozygous diploid, competitive growth, cadmium dichloride (67.34μM), sensitive relative to wt with a log2FoldChange <-1 PMID:36791950
- SER1 (O-phospho-L-serine:2-oxoglutarate transaminase): null, homozygous diploid, competitive growth, cadmium dichloride (606.1μM), sensitive relative to wt with a log2FoldChange <-1 PMID:36791950
- YGL138C (uncharacterized protein): null, homozygous diploid, competitive growth, cadmium dichloride (67.34μM), sensitive relative to wt with a log2FoldChange <-1 PMID:36791950
- DLD1 (D-lactate dehydrogenase): null, homozygous diploid, competitive growth, cadmium dichloride (606.1μM), sensitive relative to wt with a log2FoldChange <-1 PMID:36791950
- HPM1 (protein-histidine N-methyltransferase): null, homozygous diploid, competitive growth, cadmium dichloride (67.34μM), sensitive relative to wt with a log2FoldChange <-1 PMID:36791950
- PHO80 (Pho80p): null, homozygous diploid, competitive growth, cadmium dichloride (202.03μM), sensitive relative to wt with a log2FoldChange <-1 PMID:36791950
- CCZ1 (Ccz1p): null, homozygous diploid, competitive growth, cadmium dichloride (606.1μM), sensitive relative to wt with a log2FoldChange <-1 PMID:36791950
- EMA17 (Ema17p): null, homozygous diploid, competitive growth, cadmium dichloride (22.45μM), sensitive relative to wt with a log2FoldChange <-1 PMID:36791950
- ATG16 (Atg16p): null, homozygous diploid, competitive growth, cadmium dichloride (606.1μM), sensitive relative to wt with a log2FoldChange <-1 PMID:36791950
- QCR2 (ubiquinol--cytochrome-c reductase subunit 2): null, homozygous diploid, cadmium dichloride (1-100μM), very sensitive relative to wt with an IC50 at 24 hours of 11.67 μM, 21.5-fold smaller than pooled st PMID:36791950
- VPS74 (Vps74p): null, homozygous diploid, competitive growth, cadmium dichloride (22.45μM), sensitive relative to wt with a log2FoldChange <-1 PMID:36791950
- TPO1 (polyamine transporter TPO1): null, classical genetics PMID:19440702
- RBS1 (Rbs1p): null, homozygous diploid, competitive growth, cadmium dichloride (606.1μM), sensitive relative to wt with a log2FoldChange <-1 PMID:36791950
- GSH2 (glutathione synthase): null, homozygous diploid, competitive growth, cadmium dichloride (67.34μM), sensitive relative to wt with a log2FoldChange <-1 PMID:36791950
- GLR1 (glutathione-disulfide reductase GLR1): null, homozygous diploid, competitive growth, cadmium dichloride (202.03μM), sensitive relative to wt with a log2FoldChange <-1 PMID:36791950
- GNP1 (glutamine permease GNP1): null, homozygous diploid, competitive growth, cadmium dichloride (202.03μM), sensitive relative to wt with a log2FoldChange <-1 PMID:36791950
- SRN2 (ESCRT-I subunit protein SRN2): null, homozygous diploid, competitive growth, cadmium dichloride (67.34μM), sensitive relative to wt with a log2FoldChange <-1 PMID:36791950
- BRE5 (Bre5p): null, homozygous diploid, competitive growth, cadmium dichloride (22.45μM), sensitive relative to wt with a log2FoldChange <-1 PMID:36791950
- YPR064W (uncharacterized protein): null, homozygous diploid, competitive growth, cadmium dichloride (22.45μM), sensitive relative to wt with a log2FoldChange <-1 PMID:36791950
- RTT107 (Rtt107p): null, homozygous diploid, competitive growth, cadmium dichloride (606.1μM), sensitive relative to wt with a log2FoldChange <-1 PMID:36791950
- RKM3 (protein-lysine N-methyltransferase): null, homozygous diploid, competitive growth, cadmium dichloride (606.1μM), sensitive relative to wt with a log2FoldChange <-1 PMID:36791950
- YGL072C: null, homozygous diploid, competitive growth, cadmium dichloride (606.1μM), sensitive relative to wt with a log2FoldChange <-1 PMID:36791950
- GSH1 (glutamate--cysteine ligase): null, homozygous diploid, competitive growth, cadmium dichloride (67.34μM), sensitive relative to wt with a log2FoldChange <-1 PMID:36791950
- GRE3 (trifunctional aldehyde reductase/xylose reductase/glucose 1-dehydrogenase (NADP(+))): null, homozygous diploid, competitive growth, cadmium dichloride (67.34μM), sensitive relative to wt with a log2FoldChange <-1 PMID:36791950
- MDM32 (Mdm32p): null, homozygous diploid, competitive growth, cadmium dichloride (606.1μM), sensitive relative to wt with a log2FoldChange <-1 PMID:36791950
- CKA2 (casein kinase 2 catalytic subunit CKA2): null, homozygous diploid, competitive growth, cadmium dichloride (606.1μM), sensitive relative to wt with a log2FoldChange <-1 PMID:36791950
- VPS41 (Vps41p): null, homozygous diploid, competitive growth, cadmium dichloride (67.34μM), sensitive relative to wt with a log2FoldChange <-1 PMID:36791950
- YDR521W: null, homozygous diploid, competitive growth, cadmium dichloride (202.03μM), sensitive relative to wt with a log2FoldChange <-1 PMID:36791950
- MLC2 (Mlc2p): null, homozygous diploid, competitive growth, cadmium dichloride (606.1μM), sensitive relative to wt with a log2FoldChange <-1 PMID:36791950
- KHA1 (Kha1p): null, homozygous diploid, competitive growth, cadmium dichloride (202.03μM), sensitive relative to wt with a log2FoldChange <-1 PMID:36791950
- YPL264C (uncharacterized protein): null, homozygous diploid, competitive growth, cadmium dichloride (606.1μM), sensitive relative to wt with a log2FoldChange <-1 PMID:36791950
- CUP1-2 (metallothionein CUP1-2): null, classical genetics, mutant allele is a deletion of the entire CUP1 locus PMID:3536930
- PDR17 (phosphatidylinositol transporter): null, homozygous diploid, competitive growth, cadmium dichloride (606.1μM), sensitive relative to wt with a log2FoldChange <-1 PMID:36791950
- VPS3 (CORVET complex subunit VPS3): null, homozygous diploid, competitive growth, cadmium dichloride (22.45μM), sensitive relative to wt with a log2FoldChange <-1 PMID:36791950
- ROX1 (Rox1p): null, homozygous diploid, competitive growth, cadmium dichloride (7.48μM), sensitive relative to wt with a log2FoldChange <-1; modulated by the top five concentrations of Cd PMID:36791950
- SUV3 (ATP-dependent RNA helicase SUV3): null, homozygous diploid, competitive growth, cadmium dichloride (67.34μM), sensitive relative to wt with a log2FoldChange <-1 PMID:36791950
- HRD1 (E3 ubiquitin-protein ligase HRD1): null, homozygous diploid, competitive growth, cadmium dichloride (606.1μM), sensitive relative to wt with a log2FoldChange <-1 PMID:36791950
- NAT1 (peptide alpha-N-acetyltransferase complex A subunit NAT1): null, homozygous diploid, competitive growth, cadmium dichloride (202.03μM), sensitive relative to wt with a log2FoldChange <-1 PMID:36791950
- TUB3 (alpha-tubulin TUB3): null, homozygous diploid, competitive growth, cadmium dichloride (7.48μM), sensitive relative to wt with a log2FoldChange <-1 PMID:36791950
- ART5 (Art5p): null, homozygous diploid, competitive growth, cadmium dichloride (606.1μM), sensitive relative to wt with a log2FoldChange <-1 PMID:36791950
- CUP1-1 (metallothionein CUP1-1): null, classical genetics, mutant allele is a deletion of the entire CUP1 locus PMID:3536930
- RVS167 (amphiphysin): null, homozygous diploid, competitive growth, cadmium dichloride (67.34μM), sensitive relative to wt with a log2FoldChange <-1 PMID:36791950
- BRO1 (Bro1p): null, homozygous diploid, competitive growth, cadmium dichloride (67.34μM), sensitive relative to wt with a log2FoldChange <-1 PMID:36791950
- MIH1 (putative tyrosine protein phosphatase MIH1): null, homozygous diploid, competitive growth, cadmium dichloride (606.1μM), sensitive relative to wt with a log2FoldChange <-1 PMID:36791950
- FMC1 (Fmc1p): null, homozygous diploid, competitive growth, cadmium dichloride (67.34μM), sensitive relative to wt with a log2FoldChange <-1 PMID:36791950
- YNL115C (uncharacterized protein): null, homozygous diploid, competitive growth, cadmium dichloride (202.03μM), sensitive relative to wt with a log2FoldChange <-1 PMID:36791950
- CYT1 (ubiquinol--cytochrome-c reductase catalytic subunit CYT1): null, homozygous diploid, cadmium dichloride (1-100μM), very sensitive relative to wt with an IC50 at 24 hours of 2.126 μM, 118.1-fold smaller than pooled s PMID:36791950
- QCR8 (ubiquinol--cytochrome-c reductase subunit 8): null, homozygous diploid, cadmium dichloride (1-100μM), very sensitive relative to wt with an IC50 at 24 hours of 2.311 μM, 108.6-fold smaller than pooled s PMID:36791950
- PHO3 (acid phosphatase PHO3): null, homozygous diploid, competitive growth, cadmium dichloride (606.1μM), sensitive relative to wt with a log2FoldChange <-1 PMID:36791950
- BOI1 (Boi1p): null, homozygous diploid, competitive growth, cadmium dichloride (606.1μM), sensitive relative to wt with a log2FoldChange <-1 PMID:36791950
- YDR269C: null, homozygous diploid, competitive growth, cadmium dichloride (67.34μM), sensitive relative to wt with a log2FoldChange <-1 PMID:36791950

Phenotype: resistance to chemicals: decreased (cadmium(2+))
Parent terms: is a resistance to chemicals: decreased
